microRNA set: toxin transport
Species: Homo sapiens
Database: miEAA, miRPathDB GO Biological process mature

microRNAs (1):
hsa-miR-221-3p
